hexosyltransferase activity
Homo sapiens, Harmonizome dataset GO Molecular Function Annotations 2025

Link: http://amigo.geneontology.org/amigo/term/GO:0016758
Set type: molecular function
Association: gene-molecular function associations from curated gene annotations
Measurement: association by literature curation

Genes (100):
- UGT1A1 (UDP glucuronosyltransferase family 1 member A1)
- DPY19L4 (dpy-19 like 4)
- UGT2B28 (UDP glucuronosyltransferase family 2 member B28)
- MOGAT1 (monoacylglycerol O-acyltransferase 1)
- POFUT3 (protein O-fucosyltransferase 3)
- CSGALNACT1 (chondroitin sulfate N-acetylgalactosaminyltransferase 1)
- FUT7 (fucosyltransferase 7)
- FUT9 (fucosyltransferase 9)
- ALG6 (ALG6 alpha-1,3-glucosyltransferase)
- DPY19L1 (dpy-19 like C-mannosyltransferase 1)
- B4GALNT1 (beta-1,4-N-acetyl-galactosaminyltransferase 1)
- UGT2B4 (UDP glucuronosyltransferase family 2 member B4)
- LARGE1 (LARGE xylosyl- and glucuronyltransferase 1)
- HEXA (hexosaminidase subunit alpha)
- PIGV (phosphatidylinositol glycan anchor biosynthesis class V)
- UGT1A4 (UDP glucuronosyltransferase family 1 member A4)
- B4GALT3 (beta-1,4-galactosyltransferase 3)
- FUT5 (fucosyltransferase 5)
- B4GALNT4 (beta-1,4-N-acetyl-galactosaminyltransferase 4)
- POMGNT1 (protein O-linked mannose N-acetylglucosaminyltransferase 1 (beta 1,2-))
- UGT2B11 (UDP glucuronosyltransferase family 2 member B11)
- B4GALT4 (beta-1,4-galactosyltransferase 4)
- B4GAT1 (beta-1,4-glucuronyltransferase 1)
- POMGNT2 (protein O-linked mannose N-acetylglucosaminyltransferase 2 (beta 1,4-))
- UGT2B7 (UDP glucuronosyltransferase family 2 member B7)
- TMTC4 (transmembrane O-mannosyltransferase targeting cadherins 4)
- HEXB (hexosaminidase subunit beta)
- A4GALT (alpha 1,4-galactosyltransferase (P1PK blood group))
- FUT6 (fucosyltransferase 6)
- HAS2 (hyaluronan synthase 2)
- POGLUT2 (protein O-glucosyltransferase 2)
- HAS3 (hyaluronan synthase 3)
- B4GALT2 (beta-1,4-galactosyltransferase 2)
- FUT2 (fucosyltransferase 2 (H blood group))
- UGT3A2 (UDP glycosyltransferase family 3 member A2)
- MGAT4D (MGAT4 family member D)
- EXTL1 (exostosin like glycosyltransferase 1)
- ALG1L2 (ALG1 chitobiosyldiphosphodolichol beta-mannosyltransferase like 2)
- B4GALT1 (beta-1,4-galactosyltransferase 1)
- ALG12 (ALG12 alpha-1,6-mannosyltransferase)
- FUT4 (fucosyltransferase 4)
- ALG1 (ALG1 chitobiosyldiphosphodolichol beta-mannosyltransferase)
- AGL (amylo-alpha-1,6-glucosidase and 4-alpha-glucanotransferase)
- DDX18 (DEAD-box helicase 18)
- B3GNT6 (UDP-GlcNAc:betaGal beta-1,3-N-acetylglucosaminyltransferase 6)
- POMT2 (protein O-mannosyltransferase 2)
- B4GALT5 (beta-1,4-galactosyltransferase 5)
- UGT1A7 (UDP glucuronosyltransferase family 1 member A7)
- B4GALNT2 (beta-1,4-N-acetyl-galactosaminyltransferase 2 (SID blood group))
- UGT1A8 (UDP glucuronosyltransferase family 1 member A8)
- GBA2 (glucosylceramidase beta 2)
- POFUT4 (protein O-fucosyltransferase 4)
- B4GALNT3 (beta-1,4-N-acetyl-galactosaminyltransferase 3)
- B3GAT3 (beta-1,3-glucuronyltransferase 3)
- POFUT1 (protein O-fucosyltransferase 1)
- PIGZ (phosphatidylinositol glycan anchor biosynthesis class Z (Gwada blood group))
- POMT1 (protein O-mannosyltransferase 1)
- TMTC2 (transmembrane O-mannosyltransferase targeting cadherins 2)
- OGT (O-linked N-acetylglucosamine (GlcNAc) transferase)
- GBE1 (1,4-alpha-glucan branching enzyme 1)
- UGT2B15 (UDP glucuronosyltransferase family 2 member B15)
- TMTC1 (transmembrane O-mannosyltransferase targeting cadherins 1)
- MTAP (methylthioadenosine phosphorylase)
- UGT2A3 (UDP glucuronosyltransferase family 2 member A3)
- DPY19L2 (dpy-19 like 2)
- MGAT4A (alpha-1,3-mannosyl-glycoprotein 4-beta-N-acetylglucosaminyltransferase A)
- MGAT4C (MGAT4 family member C)
- UGT2B10 (UDP glucuronosyltransferase family 2 member B10)
- A4GNT (alpha-1,4-N-acetylglucosaminyltransferase)
- FUT1 (fucosyltransferase 1 (H blood group))
- B3GNT7 (UDP-GlcNAc:betaGal beta-1,3-N-acetylglucosaminyltransferase 7)
- B4GALT6 (beta-1,4-galactosyltransferase 6)
- GCNT7 (glucosaminyl (N-acetyl) transferase family member 7)
- PIGB (phosphatidylinositol glycan anchor biosynthesis class B)
- TMTC3 (transmembrane O-mannosyltransferase targeting cadherins 3)
- POGLUT3 (protein O-glucosyltransferase 3)
- GCNT2 (glucosaminyl (N-acetyl) transferase 2 (I blood group))
- UGT1A10 (UDP glucuronosyltransferase family 1 member A10)
- POGLUT1 (protein O-glucosyltransferase 1)
- PIGM (phosphatidylinositol glycan anchor biosynthesis class M)
- MGAT4B (alpha-1,3-mannosyl-glycoprotein 4-beta-N-acetylglucosaminyltransferase B)
- UGT1A3 (UDP glucuronosyltransferase family 1 member A3)
- EXT1 (exostosin glycosyltransferase 1)
- UGT1A9 (UDP glucuronosyltransferase family 1 member A9)
- UGT3A1 (UDP glycosyltransferase family 3 member A1)
- FUT3 (fucosyltransferase 3 (Lewis blood group))
- LARGE2 (LARGE xylosyl- and glucuronyltransferase 2)
- CSGALNACT2 (chondroitin sulfate N-acetylgalactosaminyltransferase 2)
- GCNT3 (glucosaminyl (N-acetyl) transferase 3, mucin type)
- UGT2B17 (UDP glucuronosyltransferase family 2 member B17)
- B4GALT7 (beta-1,4-galactosyltransferase 7)
- UGT1A6 (UDP glucuronosyltransferase family 1 member A6)
- B3GALNT2 (beta-1,3-N-acetylgalactosaminyltransferase 2)
- UGT2A1 (UDP glucuronosyltransferase family 2 member A1 complex locus)
- EXT2 (exostosin glycosyltransferase 2)
- B3GLCT (beta 3-glucosyltransferase)
- GBA1 (glucosylceramidase beta 1)
- UGT2A2 (UDP glucuronosyltransferase family 2 member A2)
- GCNT4 (glucosaminyl (N-acetyl) transferase 4)
- DPY19L3 (dpy-19 like C-mannosyltransferase 3)
